Organism: Sus scrofa
Source: Gene Ontology annotations
Aspect: cellular component
Evidence codes: IBA biological aspect of ancestor

Genes annotated directly (1):
- SNAP25 (synaptosome associated protein 25): part of, IBA

GO term: synaptobrevin 2-SNAP-25-syntaxin-1a-complexin I complex
A SNARE complex that contains synaptobrevin 2 (VAMP2), SNAP-25, syntaxin 1a, and complexin I (or orthologs thereof).
Identifier: GO:0070032
Parent terms: is a SNARE complex
